Compound: BICALUTAMIDE
Species: Homo sapiens
Database: Probes & Drugs

Targets (8):
- ABCB11 (ATP binding cassette subfamily B member 11): biochemical pActivity 4.53; cellular pActivity 4.1
- ADRA2C (adrenoceptor alpha 2C): biochemical pActivity 4.89
- ALB (albumin): biochemical pActivity 4.75
- AMPC: biochemical pActivity 4.05
- AR (androgen receptor): antagonist; biochemical pActivity 6.86; cellular pActivity 6.63; drug target
- GHSR (growth hormone secretagogue receptor): biochemical pActivity 5.66
- PGR (progesterone receptor): biochemical pActivity 6.34; cellular pActivity 5.74
- RORC (RAR related orphan receptor C): biochemical pActivity 4.58
